chromatin-protein adaptor activity
Aspergillus nidulans FGSC A4, Gene Ontology annotations

An adaptor activity that brings together a protein and a region of the chromatin, such as a nucleosome, to establish or maintain the chromatin localization of the protein, or the complex to which it belongs.

Identifier: GO:0140463
Synonyms: chromatin adaptor; chromatin adaptor activity; chromatin receptor; chromatin-protein adaptor; protein-chromatin adaptor activity
Parent terms: is a protein-macromolecule adaptor activity
Child terms with annotated genes: histone reader activity (9)
Aspect: molecular function
Evidence codes: IBA biological aspect of ancestor; IEA electronic annotation

Genes annotated directly (5):
- ANIA_06896 (BRCT domain protein): enables, IBA
- ANIA_01188 (U2 snRNP complex subunit CUS2): enables, IBA
- ANIA_08876 (putative cell cycle checkpoint protein Rad17): enables, IBA
- ANIA_01984 (putative transcription regulator BDF1): enables, IEA
- ANIA_00809 (DNA-directed RNA polymerase II core subunit RPO21): enables, IEA

Further genes annotated to more specific terms (8):
- ANIA_02857 (putative PHD finger domain protein)
- gcnE (histone acetyltransferase GCN5)
- ANIA_05570 (protein phoW)
- ANIA_09126 (putative PHD finger domain protein)
- yaf9 (YEATS domain-containing protein YAF9)
- ANIA_06675 (putative PHD finger domain protein)
- ANIA_02278 (putative RSC complex subunit (Sth1))
- ANIA_03926 (WD40 repeat domain-containing protein)
